facial nerve structural organization
Xenopus laevis, Gene Ontology annotations

The process that contributes to the act of creating the structural organization of the facial nerve. This process pertains to the physical shaping of a rudimentary structure. This sensory and motor nerve supplies the muscles of facial expression and the expression and taste at the anterior two-thirds of the tongue. The principal branches are the superficial ophthalmic, buccal, palatine and hyomandibular. The main trunk synapses within pterygopalatine ganglion in the parotid gland and this ganglion then gives of nerve branches which supply the lacrimal gland and the mucous secreting glands of the nasal and oral cavities.

Identifier: GO:0021612
Synonyms: facial nerve structural organisation
Parent terms: is a cranial nerve structural organization; part of facial nerve morphogenesis
Aspect: biological process
Evidence codes: IEA electronic annotation

Genes annotated directly (3):
- plxna4.L (plexin A4 L homeolog): acts upstream of or within, IEA
- plxna4.S (plexin A4 S homeolog): acts upstream of or within, IEA
- plxna3.L (plexin A3 L homeolog): acts upstream of or within, IEA
